Phenotype: femur fracture
Species: Mus musculus
Database: Mouse Genome Informatics, Mammalian Phenotype annotations of single-gene genotypes
Description: a crack or break in the long bone of the thigh (femur)
Identifier: MP:0030827
Synonyms: femoral fracture; femur fractures
Parent terms: is a abnormal femur morphology

Genes whose perturbation gives this phenotype (3):
- Agpat2 (1-acylglycerol-3-phosphate O-acyltransferase 2): Agpat2<Gt(OST438470)Lex>/Agpat2<Gt(OST438470)Lex> PMID:21051554
- Gulo (gulonolactone (L-) oxidase): Gulo<sfx-2J>/Gulo<sfx-2J>
- Rgn (regucalcin): Rgn<tm1Aish>/Y PMID:16585534
